# autosomal recessive nonsyndromic deafness 88

Organism: Homo sapiens
Source: Rat Genome Database disease ontology annotations
Evidence codes: IAGP association of genotype and phenotype; ISS sequence or structural similarity

An autosomal recessive nonsyndromic deafness that has material basis in mutation in the ELMOD3 gene on chromosome 2p11.

Genes annotated directly (1):
- ELMOD3 (ELMO domain containing 3): IAGP from OMIM; IAGP from ClinVar PMID:25741868; ISS from MouseDO

Identifier: DOID:0110533
Synonyms: autosomal recessive deafness 88; AUTOSOMAL RECESSIVE NONSYNDROMIC HEARING LOSS 88; DFNB88
Parent terms: is a autosomal recessive nonsyndromic deafness
